# calcium ion import across plasma membrane

Organism: Gallus gallus
Source: Gene Ontology annotations
Aspect: biological process
Evidence codes: IBA biological aspect of ancestor; IDA direct assay; IEA electronic annotation

The directed movement of calcium ions from outside of a cell, across the plasma membrane and into the cytosol.

Genes annotated directly (7):
- TRPV1 (transient receptor potential cation channel subfamily V member 1): involved in, IBA; IEA
- TRPM1 (transient receptor potential cation channel subfamily M member 1): involved in, IEA
- TRPM2 (transient receptor potential cation channel subfamily M member 2): involved in, IEA
- SLC24A1 (solute carrier family 24 member 1): involved in, IDA (occurs in plasma membrane) PMID:10662833; IEA
- SLC24A2 (solute carrier family 24 member 2): involved in, IDA (occurs in plasma membrane) PMID:10662833; IEA
- SLC24A4 (solute carrier family 24 member 4): involved in, IEA
- TRPV6 (transient receptor potential cation channel, subfamily V, member 6): involved in, IBA; IEA

Genes annotated directly: involved in, IBA (8):
CACNA1H, CACNA1I, TRPV2, CACNA1C, TRPV3, TRPV4, CACNA1D, CACNA1E

Identifier: GO:0098703
Synonyms: calcium ion import into cell; calcium ion uptake into cell
Parent terms: is a calcium ion import; is a calcium ion transmembrane import into cytosol; is a inorganic cation import across plasma membrane; is a calcium ion import into cytosol
